marrow
Homo sapiens, Harmonizome dataset GeneRIF Biological Term Annotations

1: A soft highly vascular modified connective tissue that occupies the cavities and cancellous part of most bones. 2: The substance of the spinal cord. (BRENDA Tissue and Enzyme Source Ontology, BTO_0000829)

Set type: biological term
Association: gene-biological term associations from literature-supported statements describing functions of genes
Measurement: association by literature curation

Genes (572):
A4GALT, ABCB1, ABCB6, ABCC2, ABCC4, ABCG2, ABL1, ACD, ACE, ACP5, ADA, ADAMTS13, ADIPOQ, ADSS1, AFP, AICDA, AKT1, ALCAM, ALDH2, ALK, ANG, ANGPT1, ANGPT2, ANPEP, ANXA2,
ANXA2R, APEX1, APP, AREG, ARHGAP35, ARHGAP45, ATRX, B2M, B3GAT1, B3GNT5, BCAM, BCL2, BCL2L1, BCL9, BCR, BDKRB2, BGLAP, BIRC5, BLACE, BMP2, BMP4, BMP7, BMX, BSG, CASP3,
CAV1, CCDC80, CCL2, CCL3, CCL7, CCN2, CCN5, CCND1, CCND3, CCR2, CCR3, CCR5, CD14, CD164, CD1D, CD200, CD226, CD24, CD244, CD274, CD276, CD28, CD34, CD38, CD4,
CD40, CD40LG, CD44, CD52, CD68, CD7, CD74, CD79A, CD86, CD96, CDH11, CDH2, CDH5, CDKN1A, CDKN1B, CDKN2A, CDKN2B, CES2, CFLAR, CHEK1, CHIC2, CHUK, CKB, CKLF, CLCN7,
CMTM5, COL15A1, COL1A1, CR1, CR2, CRBN, CREB1, CRH, CRHR1, CRY2, CSF2, CSF3, CSF3R, CSNK2A1, CST9, CTLA4, CTNNBIP1, CTSB, CTSK, CX3CL1, CX3CR1, CXCL1, CXCL10, CXCL12, CXCL8,
CXCR4, CXXC4, CYP27B1, CYP2C19, CYP2D6, CYSLTR1, DACH1, DAPK1, DDC, DKC1, DKK1, DLK1, DNMT1, DPP4, DPT, E2F1, EGFR, EHMT2, ELF4, ENG, EPHB2, EPO, EPOR, ERBB2, ERG,
ERMAP, ESR1, ESR2, EZH2, FADD, FAP, FAS, FASLG, FCGR2B, FCGR3A, FCN1, FGF2, FGF21, FGF7, FGFR1, FGFR2, FKBP5, FLI1, FLT1, FLT3, FLT3LG, FLT4, FN1, FOLR1, FOXM1,
FOXO3, FOXP3, FPR1, FTH1, FXYD5, G6PC3, GAS6, GATA1, GATA2, GATA3, GBA1, GDF15, GDF6, GJA1, GLO1, GNL3, GP1BA, GPC3, GPLD1, GPRC5D, GSK3B, GSTM1, GSTT1, GZMB, H19,
H3C4, HAMP, HAS1, HAS2, HBB, HBG2, HES1, HGF, HGFAC, HIF1A, HLA-A, HLA-B, HLA-C, HLA-DRB1, HLA-G, HMGA2, HMGB1, HMOX1, HNF4A, HNRNPD, HNRNPLL, HOXD13, HP, HRAS, HSPA5,
HSPB1, HSPB2, HSPE1, IBSP, ICAM1, ICAM3, ID4, IDO1, IFITM1, IFNAR1, IFNG, IGF1, IGFBP5, IGH, IHH, IKZF1, IKZF3, IL10, IL10RA, IL11, IL12A, IL12B, IL15, IL16, IL17A,
IL1B, IL1R1, IL1RN, IL2, IL21, IL23A, IL27, IL2RA, IL3, IL33R, IL3RA, IL4, IL5, IL6, IL7, ILK, IMPDH1, IMPDH2, INHBA, IRAK1, IRF4, IRF8, ITGA4, ITGA6, ITGAL,
ITGAV, ITGB1, ITGB7, ITPA, JAG1, JAK2, JUN, KCNH1, KDR, KIR2DL1, KIR2DL4, KIR2DS4, KIR3DL1, KIR3DS1, KIT, KLF1, KLF10, KLF3, KLF4, KLRC2, KLRK1, KMT2A, KNG1, KRT19, KRT20,
LAMA1, LAMA4, LAMA5, LCN2, LEP, LEPR, LGALS1, LGALS3, LGALS3BP, LIF, LIMS1, LOX, LOXL1, LOXL2, LTF, MAEA, MAF, MAFA, MAL2, MAP2, MAP2K1, MAPK1, MAPK14, MAPK3, MAPKAP1,
MCAM, MDK, MECOM, MERTK, MET, MIR10A, MIR126, MIR140, MIR143, MIR144, MIR148A, MIR155, MIR15A, MIR16-1, MIR181A2, MIR181C, MIR21, MIR23B, MIR29B1, MIR29B2, MIR340, MIR34A, MIR34B, MIR760, MIRLET7A1,
MKX, MMP1, MMP12, MMP13, MMP14, MMP2, MMP9, MPL, MPO, MRGPRX2, MTHFR, MTOR, MVP, MYB, MYC, MYD88, MYSM1, NCAM1, NCR3, NES, NEUROD1, NEWENTRY, NFATC2, NFKB1, NFKBIA,
NGFR, NOD2, NOS2, NOS3, NOTCH1, NOTCH2, NOTCH3, NPM1, NPPB, NR3C1, NR4A1, NR4A2, NR5A1, NRP1, NUP98, OSGIN1, OSM, OXT, P2RX1, P2RX7, P2RY14, P2RY6, PADI4, PAWR, PCNA,
PDCD1, PDCD5, PDGFA, PDGFB, PDGFRA, PDGFRB, PDPN, PDX1, PER1, PER2, PGF, PHOX2B, PIK3R1, PIM1, PIM2, PLA2G10, PLAU, PLAUR, POU5F1, PPARG, PPP3CB, PRAME, PRDM2, PRF1, PRG2,
PRKCB, PROM1, PSMB5, PTEN, PTGDR, PTGDR2, PTGS1, PTGS2, PTH, PTH1R, PTHLH, PTK7, PTN, PTPN11, PTPRC, RAC1, RAC2, RAG1, RAG2, RAP1A, RAP1B, RARB, RB1, RBL2, RCN1,
RELA, RELB, REN, RETN, RHOA, ROCK1, RPS19, RUNX1, RUNX2, S100B, SAA1, SBDS, SCARB1, SCGB2A2, SCX, SDC1, SDF4, SECTM1, SELE, SELL, SELPLG, SERPINA5, SERPINE1, SERPINF1, SF3B1,
SH3GL1, SHH, SIGLEC5, SIGLEC7, SIGLEC8, SIRT1, SLAMF7, SMAD2, SMAD3, SMYD2, SOCS3, SOD2, SOST, SOX11, SP7, SPARC, SPI1, SPINT2, SPP1, STAB2, STAT3, STAT5A, STAT5B, STIP1, STOM,
SVEP1, TAC1, TACR1, TBX21, TEK, TERC, TERT, TET2, TFF1, TFPI, TFR2, TFRC, TGFA, TGFB1, TGFBR2, TH, THPO, THY1, TIMP1, TIMP2, TINF2, TJP1, TLR2, TLR4, TLR9,
TNF, TNFRSF11A, TNFRSF11B, TNFRSF13C, TNFRSF1A, TNFRSF1B, TNFRSF8, TNFSF11, TNFSF13, TNFSF13B, TOP1, TOP2A, TP53, TP63, TP73, TPD52, TPD52L1, TPD52L2, TPH1, TPMT, TWIST1, TWIST2, VASH1, VCAM1, VEGFA,
VEGFB, VEGFC, VEGFD, VIP, VIPR1, VPREB1, VTCN1, VWF, WASF1, WNT3A, WT1, XBP1, XCR1, XIAP, YARS1, YBX1, YY1, ZAP70, ZBTB16, ZFX, ZNF224, ZNF423
